Organism: Rattus norvegicus
Source: PTMsigDB
Category: kinase substrate sites curated by PhosphoSitePlus

Substrates and sites (3):
- Ncam1 (neural cell adhesion molecule 1): Y744
- Ntrk2 (neurotrophic receptor tyrosine kinase 2): Y706; Y701; Y816; Y705; Y515
- Plcg1 (phospholipase C, gamma 1): Y1253; Y783

Kinase: TrkB/Ntrk2
